# normal viability in stationary phase

Organism: Schizosaccharomyces pombe
Source: PomBase single-locus phenotype annotations

A cell population phenotype in which a normal proportion of cells in the population remains viable after entering stationary phase.

Genes whose perturbation gives this phenotype (38):
- pmk1 (MAP kinase Pmk1): pmk1delta (deletion, cell growth assay) PMID:8943330
- cek1 (serine/threonine protein kinase Cek1): cek1delta (deletion, cell growth assay) PMID:23874875
- pas1 (cyclin Pas1): pas1delta (deletion, cell growth assay) PMID:23874875
- wpl1 (WAPL family protein): wpl1delta (deletion, cell growth assay) PMID:21300781
- frp1 (Fe(3+)-chelate reductase Frp1): frp1delta (deletion, cell growth assay) PMID:35657410
- wis1 (mitogen-activated protein kinase kinase Wis1): wis1-DD (amino_acid_mutation, Not assayed or wild type, cell growth assay) PMID:20075862
- lcf2 (long-chain-fatty-acid-CoA ligase): lcf2delta (deletion, cell growth assay) PMID:18071249
- atf1 (Atf-CREB family transcription factor Atf1): atf1delta (deletion, cell growth assay) PMID:8557039
- cpc2 (40S ribosomal protein RACK1): cpc2delta (deletion, cell growth assay) PMID:10805744
- oga1 (protein stm1): oga1delta (deletion, cell growth assay) PMID:23640107
- rgf2 (RhoGEF for Rho1 Rgf2): rgf2delta (deletion, cell growth assay) PMID:19189958
- php2 (CCAAT-binding factor complex subunit Php2): php2delta (deletion, cell growth assay) PMID:23832353
- rpb7 (DNA-directed RNA polymerase II subunit Rpb7): rpb7+ (wild_type, Overexpression, cell growth assay) PMID:25530312
- hba1 (Ran GTPase-binding protein Hba1): caf1-21 (partial_amino_acid_deletion, Not assayed or wild type, cell growth assay) PMID:9894913
- ell1 (RNA polymerase II transcription elongation factor Ell1): ell1delta (deletion, cell growth assay) PMID:29043956
- nuc2 (anaphase-promoting complex TPR lobe subcomplex subunit Apc3): nuc2-663 (amino_acid_mutation, Not assayed or wild type, cell growth assay) PMID:7622618
- rds1 (protein rds1): rds1delta (deletion, cell growth assay) PMID:7565608
- psk1 (serine/threonine protein kinase S6K family Psk1): psk1delta (deletion, cell growth assay) PMID:31833215
- scr1 (DNA-binding transcription repressor, glucose sensing, Scr1): scr1delta (deletion, cell growth assay) PMID:41154583
- tor1 (TORC2 serine/threonine protein kinase Tor1): tor1delta (deletion, cell growth assay) PMID:11096119
- pma1 (P3-type proton ATPase Pma1): pma1-L18 (amino_acid_mutation, Not assayed or wild type, cell growth assay) PMID:40484900
- clr4 (histone lysine H3-K9 methyltransferase (Suv39) Clr4): clr4delta (deletion, cell growth assay) PMID:41258116
- pdc102 (pyruvate decarboxylase): pdc102delta (deletion, cell growth assay) PMID:25102102
- dnm1 (dynamin-related GTPase Dnm1): dnm1delta (deletion, cell growth assay) PMID:23521895
- sck2 (serine/threonine protein kinase S6K family Sck2): sck2delta (deletion, cell growth assay) PMID:20075862
- bgs2 (spore wall 1,3-beta-glucan synthase catalytic subunit Bgs2): bgs2::his3 (disruption, Null, cell growth assay) PMID:11069657
- pyp1 (protein tyrosine phosphatase Pyp1): pyp1delta (deletion, cell growth assay) PMID:20075862
- ppr2 (PPR repeat-containing protein Ppr2): ppr2delta (deletion, cell growth assay) PMID:35657410
- pka1 (cAMP-dependent protein kinase catalytic subunit Pka1): pka1delta (deletion, cell growth assay) PMID:20075862
- ecl1 (extender of chronological lifespan protein Ecl1): ecl1-Q14* (partial_amino_acid_deletion, Overexpression, cell growth assay) PMID:18422613; ecl1delta (deletion, cell growth assay) PMID:18422613
- psm3 (cohesin subunit Psm3): psm3-K105R,K106R (amino_acid_mutation, Not assayed or wild type, cell growth assay) PMID:21300781
- mxr2 (peptide-methionine (R)-S-oxide reductase Mxr2): mxr2delta (deletion, cell growth assay) PMID:24118096
- ctt1 (catalase A): ctt1+ (wild_type, Overexpression, cell growth assay) PMID:22212525
- rst2 (DNA-binding transcription factor, glucose starvation sensing, Rst2): rst2delta (deletion, cell growth assay) PMID:41154583
- sfc3 (transcription factor TFIIIC subunit Sfc3): sfc3-1 (unknown, Not assayed or wild type, cell growth assay) PMID:31833215
- ste11 (DNA-binding transcription factor Ste11): ste11delta (deletion, cell growth assay) PMID:22212525
- mxr1 (peptide methionine sulfoxide reductase): mxr1delta (deletion, cell growth assay) PMID:24118096
- sck1 (serine/threonine protein kinase S6K family Sck1): sck1delta (deletion, microscopy) PMID:16822282; sck1delta (deletion, cell growth assay) PMID:19409973

Further genes annotated to more specific terms (14):
rpl1201, rpl15, med8, rps002, sod2, med31, cgs1, ecl3, spt8, rpl42, ecl2, med18, hxk2, hsf1

Identifier: FYPO:0001310
Synonyms: normal cell population viability in stationary phase
Parent terms: is a normal phenotype; is a cell population viability
Child terms with annotated genes: normal viability in stationary phase during glucose starvation (10); normal viability in stationary phase during nitrogen limitation (7)
